Organism: Homo sapiens
Source: Enrichr library Virus-Host PPI P-HIPSTer 2020
Set type: human proteins that interact, or are predicted to interact, with a virus or viral protein
Resource: http://phipster.org/

Genes (47):
APP, ARHGEF4, BAG3, BRCA1, C4A, C4BPB, CD55, CD8A, CFH, CFHR2, CFHR4, CFHR5, CSMD1, CSMD2, CSMD3, DIAPH1, EGFR, F13B, FASLG, FBLN7, FN1, GRB2, ITGA4, KIR3DS1, LILRB1,
LILRB2, PFAS, SELE, SELP, SEZ6L, SEZ6L2, SFN, SRC, SRPK2, STAT1, STAT3, SUSD4, SUSD6, SVEP1, VARS1, VCAM1, YWHAB, YWHAE, YWHAG, YWHAH, YWHAQ, YWHAZ

Gene set: Horsepox virus HSPV028 (secreted complement-binding protein; Provisional)
